# O'Donnell-Luria-Rodan Syndrome

Organism: Rattus norvegicus
Source: Rat Genome Database disease ontology annotations
Evidence codes: ISO sequence orthology

A neurodevelopmental disorder characterized by global developmental delay, speech delay, variably delayed intellectual development, and subtle dysmorphic features.

Genes annotated directly (1):
- Kmt2e (lysine methyltransferase 2E): ISO from OMIM; ISO from ClinVar PMID:25741868

Identifier: DOID:9001969
Synonyms: KMT2E-RELATED CONDITION; ODLURO
Parent terms: is a syndrome; is a Neurodevelopmental Disorders
